# ROCILETINIB

Organism: Homo sapiens
Source: Probes & Drugs

Targets (14):
- ALK (ALK receptor tyrosine kinase): biochemical pActivity 6.84
- BTK (Bruton tyrosine kinase): biochemical pActivity 6.26
- CLK1 (CDC like kinase 1): biochemical pActivity 6.19
- EGFR (epidermal growth factor receptor): inhibitor, modulator; covalent; biochemical pActivity 6.52; cellular pActivity 7.28; drug target
- ERBB3 (erb-b2 receptor tyrosine kinase 3): cellular pActivity 7.34
- FER (FER tyrosine kinase): biochemical pActivity 5.96
- FES (FES proto-oncogene, tyrosine kinase): biochemical pActivity 5.92
- GAK (cyclin G associated kinase): biochemical pActivity 6.35
- IGF1R (insulin like growth factor 1 receptor): cellular pActivity 6.44
- INSR (insulin receptor): cellular pActivity 6.72
- JAK3 (Janus kinase 3): biochemical pActivity 8.37
- PTK2 (protein tyrosine kinase 2): biochemical pActivity 6.36
- TEC (tec protein tyrosine kinase): biochemical pActivity 6.54
- TNK1 (tyrosine kinase non receptor 1): biochemical pActivity 6.54
